Organism: Homo sapiens
Source: Enrichr library Rare Diseases GeneRIF ARCHS4 Predictions
Set type: genes associated with a disease
Resource: https://www.ncbi.nlm.nih.gov/gene/about-generif

Genes (200):
A2ML1, ABCA12, ABCD1, ABTB2, ACOD1, ACP2, ACP5, ADAM15, AKT1S1, ALOX12B, ALOXE3, AMPD3, ARHGDIA, ARHGEF10L, ARHGEF11, BCL3, C1QA, C1QC, CCR5, CCRL2, CD274, CD68, CDSN, CEBPB, CENPB,
CEP170B, CERS3, CHMP4B, CLCF1, CLTB, CNFN, CNOT12, CREG1, CRYBG2, CSTA, CSTB, CTC-518B2.8, CTSB, CTSD, CTSZ, CYP27B1, CYSRT1, DEFB4A, DHX58, DSC3, DSG3, DUOXA1, ECM1, EHD1, EPOP,
EVPL, FCGRT, FFAR3, FOLR2, FOSL2, G0S2, GAA, GIPC1, GJB2, GJB3, GJB5, GJB6, GM2A, GPR84, GRHL3, GRINA, GRN, GSN, HELZ2, HR, ICAM1, IER3, IFFO2, IL10, IL1RN,
IL27, IL36G, IL36RN, INF2, ITPKC, IVL, JUP, KIF1C, KLK12, KLK13, KLK7, KPRP, KRT13, KRT14, KRT16, KRT4, KRT6A, KRT6B, KRT6C, KRTDAP, LAD1, LAMP1, LCE1F, LCE2C, LCE2D,
LCE3D, LGALS7B, LGMN, LILRB4, LILRB5, LY6D, LYPD3, MAN2B1, MAP3K6, MAPKAPK2, METRNL, MGAT1, MGLL, MICALL1, MINK1, MMP19, MSC, MYO1C, NCCRP1, NDRG1, NECTIN1, NECTIN2, NFKB2, NIBAN2, NINJ1,
NR1H3, NUCB1, OASL, OGFR, PDGFB, PDXK, PERP, PFKFB3, PGLYRP3, PGLYRP4, PI3, PI4K2A, PIM3, PKP1, PKP3, PLAUR, PLEKHM2, PNPLA2, PPARD, PPL, PSAP, PTPN1, RAB7B, RASL11A, RHCG,
RNASE1, RNF19B, RNH1, RP1-20N18.10, S100A7, S100A7A, SACK1G, SBNO2, SBSN, SERPINB12, SERPINB13, SFN, SIGLEC1, SIRPA, SLAMF7, SLC15A3, SLC2A6, SLC49A3, SLURP1, SNX33, SOCS3, SPHK1, SPINK5, SPRR1A, SPRR1B,
SPRR2A, SPRR2B, SPRR2D, SPRR2E, SPRR2F, SPRR2G, SPSB1, SQOR, SRC, STAB1, SULT2B1, TGM3, TICAM1, TMBIM1, TMEM63B, TNIP1, TOM1, TRAF1, TRIM29, TRIP10, TSPAN4, TYMP, WFDC5, ZC3H12A, ZNF750

Gene set: Ichthyosis prematurity syndrome
